Organism: Homo sapiens
Source: miEAA, NPInter mature

microRNAs (18):
- hsa-miR-15b-5p
- hsa-miR-103a-2-5p
- hsa-miR-22-3p
- hsa-miR-195-3p
- hsa-miR-133b
- hsa-miR-1911-3p
- hsa-miR-654-3p
- hsa-miR-3139
- hsa-miR-497-3p
- hsa-miR-551b-3p
- hsa-miR-133a-3p
- hsa-miR-708-3p
- hsa-miR-103b
- hsa-miR-92a-1-5p
- hsa-miR-424-5p
- hsa-miR-28-3p
- hsa-miR-16-1-3p
- hsa-miR-503-3p

microRNA set: LDOC1
